# PD119412

Organism: Homo sapiens
Source: Probes & Drugs

Targets (6):
- PRKCD (protein kinase C delta): biochemical pActivity 9.1
- PRKCA (protein kinase C alpha): biochemical pActivity 9.3
- PRKCG (protein kinase C gamma): biochemical pActivity 8.92
- RASGRP1 (RAS guanyl releasing protein 1): biochemical pActivity 9.07
- PRKCB (protein kinase C beta): biochemical pActivity 9.4
- PRKCE (protein kinase C epsilon): biochemical pActivity 9.0
